# myosin-light-chain-phosphatase activity (GO:0050115)

Organism: Homo sapiens
Source: miEAA, GO Annotations indirect mature

microRNAs (59):
hsa-miR-100-3p, hsa-miR-100-5p, hsa-miR-1237-3p, hsa-miR-1248, hsa-miR-148a-5p, hsa-miR-15b-5p, hsa-miR-18a-5p, hsa-miR-192-5p, hsa-miR-203a-3p, hsa-miR-2117, hsa-miR-215-5p, hsa-miR-23b-3p, hsa-miR-2909, hsa-miR-3134, hsa-miR-3148, hsa-miR-3160-5p, hsa-miR-3162-5p, hsa-miR-323a-3p, hsa-miR-33a-3p, hsa-miR-3671, hsa-miR-3941, hsa-miR-4503, hsa-miR-452-3p, hsa-miR-4659a-5p, hsa-miR-4659b-5p,
hsa-miR-466, hsa-miR-4668-3p, hsa-miR-4668-5p, hsa-miR-4672, hsa-miR-4768-5p, hsa-miR-4776-3p, hsa-miR-4799-5p, hsa-miR-497-3p, hsa-miR-505-3p, hsa-miR-542-5p, hsa-miR-548aa, hsa-miR-548ap-3p, hsa-miR-548as-3p, hsa-miR-548at-3p, hsa-miR-548ay-3p, hsa-miR-548c-3p, hsa-miR-548t-3p, hsa-miR-5584-5p, hsa-miR-5590-5p, hsa-miR-5683, hsa-miR-607, hsa-miR-615-3p, hsa-miR-6750-5p, hsa-miR-6768-5p, hsa-miR-6822-5p,
hsa-miR-6833-3p, hsa-miR-6845-3p, hsa-miR-6868-3p, hsa-miR-6873-3p, hsa-miR-7856-5p, hsa-miR-92b-3p, hsa-miR-9500, hsa-miR-99a-5p, hsa-miR-99b-5p
